Organism: Homo sapiens
Source: GeneSigDB
Tissue: Prostate
Study organism: Human
Platform: affy_U133Plus2
Source paper: PMID 19489030, SuppTable21

Genes (28):
PDGFRB, TMTC1, LUM, PMP22, CTHRC1, COL1A2, COL6A3, COL15A1, NR2F1, DCN, ALDH1A1, VCAM1, CEMIP, COL1A1, ASB5, TAGLN, COL3A1, C1S, TFPI, CYTL1, PAPPA, RECK, COL14A1, IGFBP5, TNFRSF11B,
EDNRB, GREM1, ADAMTS5

Signature: Prostate_Chambers09_40genes
SUPP. TABLE II. Probes expressed 50-fold higher (p<0.05) in primary stromal cells Probes that have previously been shown to be highly expressed in stromal cells according to Oncomine are shown with an asterisk followed by a number corresponding to which study the data was obtained from. *1 Oudes et al data (13); *2Tomlins et al data (19).
